Phenotype: calcified thoracic aorta
Species: Mus musculus
Database: Mouse Genome Informatics, Mammalian Phenotype annotations of single-gene genotypes
Description: pathologic deposition of calcium salts in the part of the aorta that extends from the origin at the heart to the diaphragm
Identifier: MP:0010523
Parent terms: is a abnormal thoracic aorta morphology; is a calcified aorta
Child terms with annotated genes: calcified aortic arch (1)

Genes whose perturbation gives this phenotype (1):
- Lmna (lamin A): Lmna<tm1.1Otin>/Lmna<+> PMID:23690466
